smad2-smad3 protein complex
Homo sapiens, Harmonizome dataset COMPARTMENTS Text-mining Protein Localization Evidence Scores

A heteromeric SMAD protein complex that contains SMAD2 and SMAD3. (Gene Ontology, GO_0071144)

Set type: cellular component
Association: protein-cellular component associations from automated text-mining of biomedical literature
Measurement: association by text-mining

Genes (13):
SMAD4, SMAD3, SMAD2, CDKN2B, ACVR1B, MMP12, TGFB1, SMAD7, KDR, CDKN1B, MMP3, TIMP1, CDKN1A
